Human rhinovirus A53 3D (polymerase)
Homo sapiens, Enrichr library Virus-Host PPI P-HIPSTer 2020

Set type: human proteins that interact, or are predicted to interact, with a virus or viral protein
Resource: http://phipster.org/

Genes (11):
APP CDK2 CUL1 CUL3 GRB2 H4C1 HBM STAT3 SUMO2 TP53 YWHAZ
